Organism: Homo sapiens
Source: Harmonizome dataset DISEASES Text-mining Gene-Disease Association Evidence Scores 2025
Set type: disease
Association: gene-disease associations from automated text-mining of biomedical literature
Measurement: association by text-mining

Genes (276):
CD34, TSC2, USP6, TSC1, PTCH1, CD99, CD99L2, CALB2, CALD1, SUFU, NF1, PTCH2, FLCN, CD68, CTNNB1, CDC73, KIT, PECAM1, MTOR, FOXL2, ENO2, KRT7, TP53, MME, SATB2,
ANO1, BCL2, NAB2, EWSR1, STAT6, WT1, KRT14, CEACAM5, ODAM, GNAS, PTEN, KRT5, SOX10, FGF23, KRT19, SMARCB1, PGR, BRAF, KRT20, MDM2, AFP, SYP, H3-3A, SHH, MYOG,
GRM1, MEN1, FN1, PTH, ESR1, GLI1, NCAM1, TFE3, TBC1D7, PRKAR1A, NF2, TLE1, RHEB, MUC4, AMTN, CDKN2A, AMBN, CD1E, CD1A, PAX8, TGFB1, CDK4, CD1B, CDH11, GLI2,
PDGFB, AKT1, MYH9, COL1A1, SOX9, SMO, KRT8, IGF2, NR5A1, PXDNL, PXDN, PIK3CA, ALK, CD1C, CRP, KRAS, PCNA, IHH, CD1D, EGFR, PDGFRA, AMH, FOSB, CCND1, VEGFD,
EGF, MEPE, PRDM10, MYOD1, KRT10, RUNX2, ELN, FGF7, FGFR1, FOSL1, PDPN, GFAP, ERBB2, MUTYH, SH3BP2, SSX2, STK11, APC, PTPRC, BRCA1, POMC, IGF1, TNFSF11, H3-3B, IL6,
RASA1, NES, PRL, HRAS, NRAS, FUS, MYC, FNIP1, PIK3CG, PIK3CB, GNRH1, SSX1, IDH1, PIK3CD, ALB, SERPINA3, MUC1, CYP19A1, SFRP4, FGF8, CHGA, FLNA, FGF18, KRT13, FGF3,
CDH1, NFIC, PTHLH, S100A9, FGF4, PDGFRB, FGF10, FGF9, NCOA2, FGF22, FGF16, FGF6, BRCA2, FGF20, CAMTA1, MUC16, KLLN, THRAP3, FGF17, FGF5, VIM, MMP2, MSH6, INS, YJEFN3,
FGF2, SPARC, RET, KITLG, SPP1, HMGA2, ZNF444, RPS6KB1, ACR, RPS6, IDH2, TNF, TGFA, MED12, CREB3L1, SDHB, HACD1, GLI3, CD207, MITF, COL12A1, CCNB3, SOS1, MMP9, WFDC2,
SALL4, KRT17, POU5F1, CREB3L2, TP63, MSH2, AFAP1, SST, COL6A3, TERT, DEFA1, NTRK3, NOAZFP, EIF4EBP1, WWTR1, ALPP, NKX2-1, CD44, ZNF225, KRT18, NTRK1, MLH1, CDX2, SMARCA4, CD8A,
GPT, PRKACB, FGF1, SSX4B, PRX, CTSK, BGLAP, CD4, SSX4, CD163, PRKACA, FOS, MYH14, IL1B, SDHD, EREG, PMS2, PRKACG, HEY1, TNFRSF8, DEFA1B, SS18, VGLL2, AXIN1, MMP1,
MB, PTGS2, FOXE1, SP7, SERPINA1, VGLL3, HHIP, IBSP, MAP2K1, SOX2, PIP, IFNG, SPRED1, TCHP, DICER1, CXCL8, PLAG1, B3GAT1, EPCAM, SULT1C2, FHL2, POLE, GSK3B, MSX2, SDC1,
CCN2

Set: Fibroma
